Disease: dystonia 31
Species: Xenopus tropicalis
Database: Alliance of Genome Resources disease annotations
Description: A dystonia characterized by age at onset ranges from childhood to young adulthood with involuntary muscle twisting movements and postural abnormalities affecting the upper and lower limbs, neck, face, and trunk. Some patients may have orofacial dyskinesia resulting in articulation and swallowing difficulties that has material basis in homozygous or compound heterozygous mutation in the AOPEP gene on chromosome 9q22.
Identifier: DOID:0060938
Synonyms: DYT31; Zech-Boesch syndrome
Parent terms: is a autosomal recessive disease; is a dystonia
Evidence codes: IEA electronic annotation

Associated genes (1):
- aopep (aminopeptidase O (putative)): implicated via orthology, IEA based on AOPEP (Hsa)
